# tRNA aminoacylation for mitochondrial protein translation (GO:0070127)

Organism: Saccharomyces cerevisiae
Source: YeastEnrichr library GO Biological Process 2018
Set type: genes annotated to a Gene Ontology biological process

Genes (14):
- ALA1 (alanine--tRNA ligase)
- DIA4 (putative serine--tRNA ligase DIA4)
- GRS1 (glycine--tRNA ligase)
- GRS2 (putative glycine--tRNA ligase)
- ISM1 (isoleucine--tRNA ligase ISM1)
- MSD1 (aspartate--tRNA ligase MSD1)
- MSE1 (glutamate--tRNA ligase MSE1)
- MSF1 (phenylalanine--tRNA ligase)
- MSK1 (lysine--tRNA ligase MSK1)
- MSR1 (arginine--tRNA ligase MSR1)
- MST1 (threonine--tRNA ligase MST1)
- MSW1 (tryptophan--tRNA ligase MSW1)
- MSY1 (tyrosine--tRNA ligase MSY1)
- SLM5 (asparagine--tRNA ligase SLM5)
